Gene set: G51413EV
Species: Homo sapiens
Database: Enrichr library GlyGen Glycosylated Proteins 2022
Set type: proteins carrying a glycan
Resource: https://www.glygen.org/

Genes (45):
- AHSG (alpha 2-HS glycoprotein)
- APOD (apolipoprotein D)
- AZGP1 (alpha-2-glycoprotein 1, zinc-binding)
- BTN1A1 (butyrophilin subfamily 1 member A1)
- CD36 (CD36 molecule (CD36 blood group))
- CD44 (CD44 molecule (IN blood group))
- CD59 (CD59 molecule (CD59 blood group))
- CHRDL2 (chordin like 2)
- CLU (clusterin)
- CP (ceruloplasmin)
- CSN1S1 (casein alpha s1)
- EGFR (epidermal growth factor receptor)
- F2 (coagulation factor II, thrombin)
- FBN1 (fibrillin 1)
- FZD4 (frizzled class receptor 4)
- HP (haptoglobin)
- JCHAIN (joining chain of multimeric IgA and IgM)
- KLK3 (kallikrein related peptidase 3)
- LAIR1 (leukocyte associated immunoglobulin like receptor 1)
- LGALS3BP (galectin 3 binding protein)
- LPL (lipoprotein lipase)
- LTF (lactotransferrin)
- MDN1 (midasin AAA ATPase 1)
- MFGE8 (milk fat globule EGF and factor V/VIII domain containing)
- MMP1 (matrix metallopeptidase 1)
- MRC1 (mannose receptor C-type 1)
- MYOF (myoferlin)
- NBL1 (NBL1, DAN family BMP antagonist)
- OLFM4 (olfactomedin 4)
- PIGR (polymeric immunoglobulin receptor)
- PIK3IP1 (phosphoinositide-3-kinase interacting protein 1)
- PLTP (phospholipid transfer protein)
- PTGDS (prostaglandin D2 synthase)
- PTPRC (protein tyrosine phosphatase receptor type C)
- QSOX1 (quiescin sulfhydryl oxidase 1)
- SERPINA1 (serpin family A member 1)
- SERPINA3 (serpin family A member 3)
- SERPINA4 (serpin family A member 4)
- SERPINE1 (serpin family E member 1)
- SERPING1 (serpin family G member 1)
- TIMP1 (TIMP metallopeptidase inhibitor 1)
- TNC (tenascin C)
- TNFSF13 (TNF superfamily member 13)
- VWF (von Willebrand factor)
- WFDC2 (WAP four-disulfide core domain 2)
